GNF-PF-4078
Homo sapiens, DGIdb

Targets (4):
- ATAD5 (ATPase family AAA domain containing 5): DTC
- GFER (growth factor, augmenter of liver regeneration): DTC
- HTT (huntingtin): DTC
- NFE2L2 (NFE2 like bZIP transcription factor 2): DTC
